angiomyolipomas
Homo sapiens, Harmonizome dataset GeneRIF Biological Term Annotations

Set type: biological term
Association: gene-biological term associations from literature-supported statements describing functions of genes
Measurement: association by literature curation

Genes (9):
- BRAF (B-Raf proto-oncogene, serine/threonine kinase)
- EGFR (epidermal growth factor receptor)
- GATA3 (GATA binding protein 3)
- IFNG (interferon gamma)
- MELTF (melanotransferrin)
- MLANA (melan-A)
- OGG1 (8-oxoguanine DNA glycosylase)
- PAX8 (paired box 8)
- TSC2 (TSC complex subunit 2)
